Set: Vitamin D
Species: Homo sapiens
Database: Harmonizome dataset CTD Gene-Chemical Interactions
Description: Vitamin D is a group of fat-soluble prohormones, which can be obtained from sun exposure, food and supplements. Vitamin D is biologically inactive and converted to the biologically active calcitriol via double hydroxylation in the body. (Chemical Entities of Biological Interest Ontology, CHEBI_27300)
Link: http://ctdbase.org/detail.go?type=chem&acc=D014807
Set type: chemical
Association: gene-chemical associations by manual literature curation
Measurement: association by literature curation

Genes (26):
- AQP9 (aquaporin 9)
- CCN2 (cellular communication network factor 2)
- CD14 (CD14 molecule)
- CKB (creatine kinase B)
- CXCL1 (C-X-C motif chemokine ligand 1)
- CXCL2 (C-X-C motif chemokine ligand 2)
- CXCL8 (C-X-C motif chemokine ligand 8)
- CYP24A1 (cytochrome P450 family 24 subfamily A member 1)
- CYP27B1 (cytochrome P450 family 27 subfamily B member 1)
- FGF23 (fibroblast growth factor 23)
- GC (GC vitamin D binding protein)
- ITGAM (integrin subunit alpha M)
- ITGAX (integrin subunit alpha X)
- KL (klotho)
- LRP2 (LDL receptor related protein 2)
- NCOA1 (nuclear receptor coactivator 1)
- NCOR2 (nuclear receptor corepressor 2)
- NR1I2 (nuclear receptor subfamily 1 group I member 2)
- PRKCA (protein kinase C alpha)
- PRKCE (protein kinase C epsilon)
- PTH (parathyroid hormone)
- RXRA (retinoid X receptor alpha)
- TGFB1 (transforming growth factor beta 1)
- TLR2 (toll like receptor 2)
- TLR4 (toll like receptor 4)
- VDR (vitamin D receptor)
